IKKB/Ikbkb
Mus musculus, PTMsigDB

Category: kinase substrate sites curated by PhosphoSitePlus

Substrates and sites (8):
- Bad (BCL2-associated agonist of cell death): S26
- Ikbkb (inhibitor of kappaB kinase beta): S181; S701; S705; S679; S689; S697; S682; S692
- Map3k8 (mitogen-activated protein kinase kinase kinase 8): T290
- Nfkb1 (nuclear factor of kappa light polypeptide gene enhancer in B cells 1, p105): S935
- Nfkbia (nuclear factor of kappa light polypeptide gene enhancer in B cells inhibitor, alpha): S32; S36
- Rela (Rela proto-oncogene, NFKB subunit): S534
- Snap23 (synaptosomal-associated protein 23): S95; S120
- Xbp1 (X-box binding protein 1): S148; T48
